VAMP2 (Homo sapiens): relations recorded in MSigDB transcription factor motif sets

VAMP2 has its expression controlled by CREB1; E4F1; EGR1; EGR2; EGR3; ESRRA; GTF2A1; GTF2A2; JUN; LEF1; MYOG; NF1; NR1H4; PGR; POU2F1; RORA; RXRA; SF1; SP1; TCF3; TFCP2.